# amelogenesis imperfecta type 1H

Organism: Rattus norvegicus
Source: Alliance of Genome Resources disease annotations
Evidence codes: IEA electronic annotation

An amelogenesis imperfecta that has material basis in homozygous or compound heterozygous mutation in the integrin beta-6 gene (ITGB6) on chromosome 2q24.

Associated genes (1):
- Itgb6 (integrin subunit beta 6): implicated via orthology, IEA based on ITGB6 (Hsa)

Identifier: DOID:0110064
Synonyms: AI1H; amelogenesis imperfecta type IH; ITGB6-related condition
Parent terms: is a autosomal recessive disease; is a amelogenesis imperfecta
